Organism: Rattus norvegicus
Source: miEAA, GO Annotations indirect mature

microRNAs (4):
- rno-miR-132-3p
- rno-miR-139-5p
- rno-miR-181a-5p
- rno-miR-195-5p

microRNA set: ionotropic glutamate receptor signaling pathway (GO:0035235)
